embryonic/larval midgut (part 2 of 6)
Drosophila melanogaster, Alliance of Genome Resources curated wild-type expression

Middle part of the embryonic/larval alimentary canal. The midgut runs from the proventriculus to its posterior end, where it meets the hindgut, immediately anterior to the insertion of the Malpighian tubules. In the larva, there are the 4 gastric caeca at the anterior end.

Identifier: FBbt:00001882
Synonyms: larval midgut; midintestine
Parent terms: is a midgut; part of embryonic/larval gut
Child terms with annotated genes: midgut imaginal island (12); embryonic/larval anterior midgut (104); embryonic/larval middle midgut (81); embryonic/larval posterior midgut (91); embryonic/larval midgut cell (161); gastric caecum (214); larval midgut epithelium (128); larval anterior-middle midgut junction (1)

Genes expressed here, continued:
- alpha-Est4 (alpha-Esterase-4): (embryonic stage 16, RNA in situ); (embryonic stage 13, RNA in situ); 2 more
- bys: (embryonic stage 16, RNA in situ); (embryonic stage 14, RNA in situ); 2 more
- Sar1: (embryonic stage 14, RNA in situ); (embryonic stage 16, RNA in situ); 2 more
- CG11857: (embryonic stage 14, RNA in situ); (embryonic stage 13, RNA in situ); 2 more
- tral: (embryonic stage 13, RNA in situ); (embryonic stage 16, RNA in situ); 2 more
- Deaf1: (embryonic stage 14, RNA in situ); (embryonic stage 15, RNA in situ); 2 more
- LysE: (larval stage, transcript expression) PMID:8159165
- Cortactin (cortactin): (embryonic stage 15, RNA in situ); (embryonic stage 14, RNA in situ); 2 more
- Oatp33Eb: (embryonic stage 16, RNA in situ); (embryonic stage 15, RNA in situ); 2 more
- Snp: (embryonic stage 13, RNA in situ); (embryonic stage 14, RNA in situ); 2 more
- Mcad: (embryonic stage 15, RNA in situ); (embryonic stage 13, RNA in situ); 2 more
- CaBP1: (embryonic stage 14, RNA in situ); (embryonic stage 13, RNA in situ); 2 more
- CG7458: (embryonic stage 15, RNA in situ); (embryonic stage 14, RNA in situ); 2 more
- Got2 (Glutamate oxaloacetate transaminase 2): (embryonic stage 14, RNA in situ); (embryonic stage, RNA in situ) PMID:29518114; 3 more
- Polr2G: (embryonic stage 13, RNA in situ); (embryonic stage 15, RNA in situ); 2 more
- CG1910: (embryonic stage 16, RNA in situ); (embryonic stage 14, RNA in situ); 2 more
- l(1)G0320: (embryonic stage 16, RNA in situ); (embryonic stage 13, RNA in situ); 2 more
- UQCR-C1: (embryonic stage 16, RNA in situ); (embryonic stage 15, RNA in situ); 2 more
- sud1: (embryonic stage 13, RNA in situ); (embryonic stage 16, RNA in situ); 2 more
- cwo: (embryonic stage 13, RNA in situ); (embryonic stage 14, RNA in situ); 2 more
- Afg3l2: (embryonic stage 16, RNA in situ); (embryonic stage 13, RNA in situ); 2 more
- Jon65Aiv: (embryonic stage 16, RNA in situ); (embryonic stage 15, RNA in situ); 2 more
- l(2)01482: (embryonic stage 10, in situ reporter); (late extended germ band stage, in situ reporter); 13 more
- Sema5c: (embryonic stage 16, RNA in situ); (embryonic stage 15, RNA in situ); 2 more
- Adh: (embryonic stage 13, RNA in situ); (embryonic stage 15, RNA in situ); 7 more
- Gart: (embryonic stage 13, RNA in situ); (embryonic stage 14, RNA in situ); 2 more
- red: (embryonic stage 13, RNA in situ); (embryonic stage 14, RNA in situ); 2 more
- Cul3: (embryonic stage 13, RNA in situ); (embryonic stage 15, RNA in situ); 2 more
- CG9444: (embryonic stage 13, RNA in situ); (embryonic stage 14, RNA in situ); 2 more
- Cox10 (Cytochrome c oxidase assembly factor 10): (embryonic stage 16, RNA in situ); (embryonic stage 15, RNA in situ); 2 more
- Snx1: (embryonic stage 14, RNA in situ); (embryonic stage 16, RNA in situ); 2 more
- Kaz: (embryonic stage 16, RNA in situ); (embryonic stage 14, RNA in situ); 2 more
- Aps: (embryonic stage 13, RNA in situ); (embryonic stage 14, RNA in situ); 2 more
- Fmo-2: (embryonic stage 14, RNA in situ); (embryonic stage 13, RNA in situ); 2 more
- Grip: (embryonic stage 13, RNA in situ); (embryonic stage 15, RNA in situ); 2 more
- CG18273: (embryonic stage 13, RNA in situ); (embryonic stage 16, RNA in situ); 2 more
- mtd (mustard): (embryonic stage 15, RNA in situ); (embryonic stage 13, RNA in situ); 3 more
- GluRIIC: (embryonic stage 16, RNA in situ); (embryonic stage 14, RNA in situ); 2 more
- Ae2: (larval stage, transcript expression) PMID:27250760
- CG12909: (embryonic stage 13, RNA in situ); (embryonic stage 14, RNA in situ); 2 more
- Acox3: (embryonic stage 15, RNA in situ); (embryonic stage 16, RNA in situ); 2 more
- CG8531: (embryonic stage 13, RNA in situ); (embryonic stage 16, RNA in situ); 2 more
- Su(var)205: (embryonic stage 15, RNA in situ); (embryonic stage 16, RNA in situ); 2 more
- CG5498: (embryonic stage 15, RNA in situ); (embryonic stage 16, RNA in situ); 2 more
- lqfR: (embryonic stage 13, RNA in situ); (embryonic stage 14, RNA in situ); 2 more
- CHOp24: (embryonic stage 16, RNA in situ); (embryonic stage 13, RNA in situ); 2 more
- CG44250: (embryonic stage 13, RNA in situ); (embryonic stage 15, RNA in situ); 2 more
- eRF3: (embryonic stage 14, RNA in situ); (embryonic stage 16, RNA in situ); 2 more
- CG6695: (embryonic stage 16, RNA in situ); (embryonic stage 13, RNA in situ); 2 more
- LysD: (larval stage, transcript expression) PMID:8159165
- Dph1: (embryonic stage 14, RNA in situ); (embryonic stage 13, RNA in situ); 2 more
- Etfb (Electron transfer flavoprotein beta subunit): (embryonic stage 15, RNA in situ); (embryonic stage 14, RNA in situ); 2 more
- LeuRS-m: (embryonic stage 13, RNA in situ); (embryonic stage 15, RNA in situ); 2 more
- RIOK1: (embryonic stage 14, RNA in situ); (embryonic stage 15, RNA in situ); 2 more
- emb: (embryonic stage, immunohistochemistry) PMID:10924475
- HmgZ: (embryonic stage 16, RNA in situ); (embryonic stage 14, RNA in situ); 2 more
- CG2003: (embryonic stage 16, RNA in situ); (embryonic stage 14, RNA in situ); 2 more
- CG6933: (embryonic stage 16, RNA in situ); (embryonic stage 15, RNA in situ); 2 more
- Gr28b: (third instar larval stage, in situ reporter) PMID:30086130
- VhaSFD (Vacuolar H[+]-ATPase SFD subunit): (embryonic stage 13, RNA in situ); (embryonic stage 15, RNA in situ); 2 more
- peb (pebbled): (embryonic stage 14, RNA in situ); (embryonic stage 13, RNA in situ); 2 more
- sktl: (embryonic stage 15, RNA in situ); (embryonic stage 14, RNA in situ); 4 more
- CG3808: (embryonic stage 16, RNA in situ); (embryonic stage 13, RNA in situ); 2 more
- brwl: (embryonic stage 16, RNA in situ); (embryonic stage 15, RNA in situ); 2 more
- Vha68-2: (embryonic stage 14, RNA in situ); (embryonic stage 16, RNA in situ); 3 more
- Neb-cGP: (embryonic stage 14, RNA in situ); (embryonic stage 13, RNA in situ); 2 more
- jagn: (embryonic stage 14, RNA in situ); (embryonic stage 13, RNA in situ); 2 more
- Roe1: (embryonic stage 15, RNA in situ); (embryonic stage 16, RNA in situ); 2 more
- dap: (embryonic stage 15, RNA in situ); (embryonic stage 13, RNA in situ); 2 more
- CG8785: (embryonic stage 14, RNA in situ); (embryonic stage 16, RNA in situ); 2 more
- OXA1L: (embryonic stage 15, RNA in situ); (embryonic stage 16, RNA in situ); 2 more
- Muc55B: (embryonic stage 13, RNA in situ); (embryonic stage 15, RNA in situ); 2 more
- Brf: (embryonic stage 13, RNA in situ); (embryonic stage 16, RNA in situ); 2 more
- Rs1: (embryonic stage 13, RNA in situ); (embryonic stage 14, RNA in situ); 2 more
- Med: (embryonic stage 14, RNA in situ); (embryonic stage 13, RNA in situ); 2 more
- Prx5: (embryonic stage 15, RNA in situ); (embryonic stage 14, RNA in situ); 2 more
- CG9588: (embryonic stage 16, RNA in situ); (embryonic stage 15, RNA in situ); 2 more
- bun: (wandering third instar larval stage, in situ reporter)
- pins: (embryonic stage 15, RNA in situ); (embryonic stage 16, RNA in situ); 2 more
- speck: (embryonic stage 15, RNA in situ); (embryonic stage 16, RNA in situ); 2 more
- Lapsyn: (embryonic stage 16, RNA in situ); (embryonic stage 15, RNA in situ); 2 more
- Rbpn-5: (embryonic stage 16, RNA in situ); (embryonic stage 15, RNA in situ); 2 more
- Pex1: (embryonic stage 15, RNA in situ); (embryonic stage 14, RNA in situ); 2 more
- AOX3: (embryonic stage 14, RNA in situ); (embryonic stage 15, RNA in situ); 2 more
- Ssk: (embryonic stage 16, RNA in situ); (embryonic stage 15, RNA in situ); 10 more
- CG17272: (embryonic stage 13, RNA in situ); (embryonic stage 15, RNA in situ); 2 more
- CG8414: (embryonic stage 15, RNA in situ); (embryonic stage 16, RNA in situ); 2 more
- Tailor: (embryonic stage 16, RNA in situ); (embryonic stage 15, RNA in situ); 2 more
- row: (embryonic stage 16, RNA in situ); (embryonic stage 14, RNA in situ); 2 more
- drm: (third instar larval stage, in situ reporter) PMID:20698983
- Orct: (embryonic stage 13, RNA in situ); (embryonic stage 16, RNA in situ); 2 more
- Keap1: (embryonic stage 13, RNA in situ); (embryonic stage 16, RNA in situ); 2 more
- mRpL46: (embryonic stage 15, RNA in situ); (embryonic stage 13, RNA in situ); 2 more
- ND-51: (embryonic stage 15, RNA in situ); (embryonic stage 16, RNA in situ); 2 more
- Polr2E: (embryonic stage 14, RNA in situ); (embryonic stage 15, RNA in situ); 2 more
- loqs: (embryonic stage 13, RNA in situ); (embryonic stage 15, RNA in situ); 2 more
- CG6565: (embryonic stage 13, RNA in situ); (embryonic stage 16, RNA in situ); 2 more
- Kaz-m1: (embryonic stage 13, RNA in situ); (embryonic stage 16, RNA in situ); 2 more
- CG10286: (embryonic stage 14, RNA in situ); (embryonic stage 13, RNA in situ); 2 more
- dnk: (embryonic stage 15, RNA in situ); (embryonic stage 14, RNA in situ); 2 more
- Gapdh1: (embryonic stage 13, RNA in situ); (embryonic stage 16, RNA in situ); 2 more
- su(Hw): (embryonic stage 15, RNA in situ); (embryonic stage 14, RNA in situ); 2 more
- RhoGDI: (embryonic stage 14, RNA in situ); (embryonic stage 16, RNA in situ); 2 more
- E(spl)mbeta-HLH: (embryonic stage 15, RNA in situ); (embryonic stage 16, RNA in situ); 2 more
- EloB: (embryonic stage 15, RNA in situ); (embryonic stage 14, RNA in situ); 2 more
- CG12104: (embryonic stage 15, RNA in situ); (embryonic stage 16, RNA in situ); 2 more
- Dhpr: (embryonic stage 14, RNA in situ); (embryonic stage 16, RNA in situ); 2 more
- CG31145: (embryonic stage 15, RNA in situ); (embryonic stage 16, RNA in situ); 3 more
- Pdp: (embryonic stage 15, RNA in situ); (embryonic stage 16, RNA in situ); 2 more
- Yp3: (embryonic stage 13, RNA in situ); (embryonic stage 16, RNA in situ); 2 more
- ZnT49B: (embryonic stage 13, RNA in situ); (embryonic stage 15, RNA in situ); 2 more
- IP3K2: (embryonic stage 13, RNA in situ); (embryonic stage 14, RNA in situ); 2 more
- Ugt302C1: (embryonic stage 14, RNA in situ); (embryonic stage 15, RNA in situ); 2 more
- Cyp4p1: (third instar larval stage, RNA in situ) PMID:19289821
- Ptpmeg: (embryonic stage 13, RNA in situ); (embryonic stage 16, RNA in situ); 2 more
- mRpL2: (embryonic stage 13, RNA in situ); (embryonic stage 16, RNA in situ); 2 more
- nst: (embryonic stage 13, RNA in situ); (embryonic stage 14, RNA in situ); 2 more
- Pcyt1: (embryonic stage 15, RNA in situ); (embryonic stage 16, RNA in situ); 2 more
- Paics: (embryonic stage 14, RNA in situ); (embryonic stage 13, RNA in situ); 2 more
- Pop2: (embryonic stage 14, RNA in situ); (embryonic stage 15, RNA in situ); 2 more
- pzg: (embryonic stage 16, RNA in situ); (embryonic stage 15, RNA in situ); 2 more
- CG9673: (embryonic stage 16, RNA in situ); (embryonic stage 14, RNA in situ); 2 more
- Bx: (embryonic stage 13, RNA in situ); (embryonic stage 14, RNA in situ); 2 more
- Alh: (embryonic stage 15, RNA in situ); (embryonic stage 14, RNA in situ); 2 more
- gfzf (GST-containing FLYWCH zinc-finger protein): (embryonic stage 14, RNA in situ); (embryonic stage 13, RNA in situ); 2 more
- Nopp140: (embryonic stage 16, RNA in situ); (embryonic stage 14, RNA in situ); 2 more
- tap: (embryonic stage 16, RNA in situ); (embryonic stage 13, RNA in situ); 2 more
- Cdep: (embryonic stage 14, RNA in situ); (embryonic stage 15, RNA in situ); 2 more
- Prosbeta3: (embryonic stage 15, RNA in situ); (embryonic stage 16, RNA in situ); 2 more
- CG1273: (embryonic stage 16, RNA in situ); (embryonic stage 13, RNA in situ); 2 more
- MESR4: (embryonic stage 16, RNA in situ); (embryonic stage 15, RNA in situ); 2 more
- Glys: (embryonic stage 16, RNA in situ); (embryonic stage 15, RNA in situ); 2 more
- CCT4: (embryonic stage 15, RNA in situ); (embryonic stage 13, RNA in situ); 2 more
- Muc18B: (embryonic stage 13, RNA in situ); (embryonic stage 13, RNA in situ) PMID:18725942; 7 more
- mAcon1: (embryonic stage 14, RNA in situ); (embryonic stage 15, RNA in situ); 2 more
- Lmpt: (embryonic stage 14, RNA in situ); (embryonic stage 15, RNA in situ); 2 more
- Shmt: (embryonic stage 15, RNA in situ); (embryonic stage 14, RNA in situ); 2 more
- CG5641: (embryonic stage 13, RNA in situ); (embryonic stage 16, RNA in situ); 2 more
- eIF4E1: (embryonic stage 13, RNA in situ); (embryonic stage 15, RNA in situ); 2 more
- Non3: (embryonic stage 14, RNA in situ); (embryonic stage 15, RNA in situ); 2 more
- Uqcc1: (embryonic stage 16, RNA in situ); (embryonic stage 13, RNA in situ); 2 more
- Rtc1: (embryonic stage 16, RNA in situ); (embryonic stage 13, RNA in situ); 2 more
- CG14408: (embryonic stage 13, RNA in situ); (embryonic stage 16, RNA in situ); 2 more
- Mob4: (embryonic stage 16, RNA in situ); (embryonic stage 15, RNA in situ); 2 more
- PRL-1: (third instar larval stage, immunohistochemistry) PMID:23577193; (first instar larval stage, immunohistochemistry) PMID:23577193; 1 more
- CG11267: (embryonic stage 14, RNA in situ); (embryonic stage 15, RNA in situ); 2 more
- nudC: (embryonic stage 16, RNA in situ); (embryonic stage 13, RNA in situ); 2 more
- Cdk7: (embryonic stage 15, RNA in situ); (embryonic stage 16, RNA in situ); 2 more
- CG42374: (embryonic stage 15, RNA in situ); (embryonic stage 14, RNA in situ); 2 more
- Dcp-1: (embryonic stage 15, RNA in situ); (embryonic stage 14, RNA in situ); 2 more
- ome: (embryonic stage 13, RNA in situ); (embryonic stage 16, RNA in situ); 2 more
- CG13813: (embryonic stage 13, RNA in situ); (embryonic stage 14, RNA in situ); 2 more
- Ssrp: (embryonic stage 14, RNA in situ); (embryonic stage 13, RNA in situ); 2 more
- vig: (embryonic stage 13, RNA in situ); (embryonic stage 15, RNA in situ); 3 more
- Vha68-1: (embryonic stage 13, RNA in situ); (embryonic stage 14, RNA in situ); 2 more
- CG8788 (uncharacterized protein): (embryonic stage 13, RNA in situ); (embryonic stage 16, RNA in situ); 2 more
- Fkbp12: (embryonic stage 17, immunohistochemistry) PMID:30637096
- ZnT63C: (third instar larval stage, immunohistochemistry) PMID:19325039; (embryonic stage 13, RNA in situ); 3 more
- nmd: (embryonic stage 15, RNA in situ); (embryonic stage 13, RNA in situ); 2 more
- CG17776: (embryonic stage 16, RNA in situ); (embryonic stage 15, RNA in situ); 2 more
- Eip75B: (embryonic stage 13, RNA in situ); (embryonic stage 14, RNA in situ); 2 more
- Dhrs4: (embryonic stage 14, RNA in situ); (embryonic stage 15, RNA in situ); 2 more
- Decay (Death executioner caspase related to Apopain/Yama): (third instar larval stage, northern) PMID:10521468; (embryonic stage 16, northern) PMID:10521468; 4 more
- CG1647: (embryonic stage 16, RNA in situ); (embryonic stage 14, RNA in situ); 2 more
- slmo: (embryonic stage 15, RNA in situ); (embryonic stage 14, RNA in situ); 2 more
- CG5114: (embryonic stage 14, RNA in situ); (embryonic stage 15, RNA in situ); 2 more
- CG1941: (embryonic stage 15, RNA in situ); (embryonic stage 14, RNA in situ); 2 more
- Sf3b3: (embryonic stage 14, RNA in situ); (embryonic stage 16, RNA in situ); 2 more
- Ptp52F: (prepupal stage P1, immunohistochemistry) PMID:22780963
- cu: (embryonic stage, RNA in situ) PMID:19581445
- Cys: (embryonic stage 15, RNA in situ); (embryonic stage 14, RNA in situ); 2 more
- Pc: (embryonic stage 14, RNA in situ); (embryonic stage 15, RNA in situ); 2 more
- Stt3B: (embryonic stage 15, RNA in situ); (embryonic stage 13, RNA in situ); 2 more
- Taz: (embryonic stage 14, RNA in situ); (embryonic stage 13, RNA in situ); 2 more
- Manf: (embryonic stage 15, RNA in situ); (embryonic stage 13, RNA in situ); 2 more
- l(2)k05819: (embryonic stage 16, RNA in situ); (embryonic stage 14, RNA in situ); 2 more
- santa-maria: (third instar - cleared gut stage, RNA in situ) PMID:21948708
- CG7992: (embryonic stage 16, RNA in situ); (embryonic stage 15, RNA in situ); 2 more
- mRpL39: (embryonic stage 16, RNA in situ); (embryonic stage 15, RNA in situ); 2 more
- CG5973: (embryonic stage 16, RNA in situ); (embryonic stage 15, RNA in situ); 2 more
- SH3PX1: (embryonic stage 15, RNA in situ); (embryonic stage 13, RNA in situ); 2 more
- KrT95D: (embryonic stage 14, RNA in situ); (embryonic stage 16, RNA in situ); 2 more
- Myd88: (embryonic stage 16, RNA in situ); (embryonic stage 14, RNA in situ); 2 more
- CG13018: (embryonic stage 15, RNA in situ); (embryonic stage 13, RNA in situ); 2 more
- CG15044: (embryonic stage 14, RNA in situ); (embryonic stage 15, RNA in situ); 2 more
- Mad1: (embryonic stage 16, RNA in situ); (embryonic stage 14, RNA in situ); 2 more
- Shrm: (embryonic stage 14, RNA in situ); (embryonic stage 16, RNA in situ); 2 more
- mRpL43: (embryonic stage 14, RNA in situ); (embryonic stage 15, RNA in situ); 2 more
- Fkbp59: (embryonic stage 15, RNA in situ); (embryonic stage 16, RNA in situ); 2 more
- NPFR: (late third instar larval stage, RNA in situ) PMID:11897397
- Rho1 (Rho1): (embryonic stage 16, RNA in situ); (embryonic stage 15, RNA in situ); 2 more
- Bcs1: (embryonic stage 14, RNA in situ); (embryonic stage 15, RNA in situ); 2 more
- Octbeta1R (Octopamine beta1 receptor): (third instar larval stage, in situ reporter) PMID:25743690
- GstE12: (embryonic stage 15, RNA in situ); (embryonic stage 16, RNA in situ); 2 more
- Pka-R2: (embryonic stage 13, RNA in situ); (embryonic stage 16, RNA in situ); 2 more
- CG34132: (embryonic stage 16, RNA in situ); (embryonic stage 13, RNA in situ); 2 more
- P5cr-2: (embryonic stage 14, RNA in situ); (embryonic stage 16, RNA in situ); 2 more
- H2.0: (dorsal closure stage, northern) PMID:2901348; (embryonic stage 14, northern) PMID:2901348; 6 more
- ninaD (neither inactivation nor afterpotential D): (third instar - uncleared gut stage, RNA in situ) PMID:21948708; (wandering third instar larval stage, RNA in situ) PMID:21948708; 1 more
- ND-SGDH: (embryonic stage 16, RNA in situ); (embryonic stage 14, RNA in situ); 2 more
- CG8611 (uncharacterized protein): (embryonic stage 13, RNA in situ); (embryonic stage 14, RNA in situ); 2 more
- Adf1: (embryonic stage 15, RNA in situ); (embryonic stage 16, RNA in situ); 2 more
- Sdc: (embryonic stage 15, RNA in situ); (embryonic stage 13, RNA in situ); 3 more
- CG10413: (larval stage, transcript expression) PMID:27250760
- CG18508: (embryonic stage 14, RNA in situ); (embryonic stage 16, RNA in situ); 2 more
- GEFmeso: (embryonic stage 16, RNA in situ); (embryonic stage 13, RNA in situ); 2 more
- beta-PheRS: (embryonic stage 14, RNA in situ); (embryonic stage 13, RNA in situ); 2 more
- mthl9: (embryonic stage 15, RNA in situ) PMID:22711569; (embryonic stage 14, RNA in situ); 6 more
- Adck1: (embryonic stage 15, RNA in situ); (embryonic stage 13, RNA in situ); 2 more
- mRpS6 (mitochondrial ribosomal protein S6): (embryonic stage 13, RNA in situ); (embryonic stage 16, RNA in situ); 2 more
- SCOT: (embryonic stage 16, RNA in situ); (embryonic stage 15, RNA in situ); 2 more
- Pp4-19C: (embryonic stage 13, RNA in situ); (embryonic stage 15, RNA in situ); 2 more
- mRpL14: (embryonic stage 13, RNA in situ); (embryonic stage 16, RNA in situ); 2 more
- CG9515: (embryonic stage 13, RNA in situ); (embryonic stage 15, RNA in situ); 2 more
- Lpin: (third instar larval stage, immunohistochemistry) PMID:21300783; (embryonic stage 14, RNA in situ); 3 more
- CG13315: (embryonic stage 15, RNA in situ); (embryonic stage 16, RNA in situ); 2 more
- SdhC: (embryonic stage 15, RNA in situ); (embryonic stage 14, RNA in situ); 2 more
- AhcyL2: (embryonic stage, RNA in situ) PMID:2903049
- WRNexo: (embryonic stage 15, RNA in situ); (embryonic stage 13, RNA in situ); 2 more
- Camta: (embryonic stage 15, RNA in situ); (embryonic stage 13, RNA in situ); 2 more
- CG3587: (embryonic stage 16, RNA in situ); (embryonic stage 14, RNA in situ); 2 more
- PGS1: (embryonic stage 13, RNA in situ); (embryonic stage 16, RNA in situ); 2 more
- mRpS30: (embryonic stage 14, RNA in situ); (embryonic stage 16, RNA in situ); 2 more
- Strica: (third instar larval stage, RNA in situ) PMID:11550090
- l(2)k01209: (embryonic stage 14, RNA in situ); (embryonic stage 15, RNA in situ); 2 more
- Hr3: (prepupal stage P2, immunohistochemistry) PMID:9165123; (embryonic stage 14, RNA in situ); 5 more
- CG34195: (embryonic stage 14, RNA in situ); (embryonic stage 15, RNA in situ); 2 more
- CG42837: (embryonic stage 16, RNA in situ); (embryonic stage 15, RNA in situ); 2 more
- l(3)j1B8: (wandering third instar larval stage, in situ reporter)
- HLH54F: (embryonic stage 16, RNA in situ) PMID:19270399; (embryonic stage 14, RNA in situ) PMID:19270399; 1 more
- E2f2: (embryonic stage 15, RNA in situ); (embryonic stage 16, RNA in situ); 2 more
- vri: (embryonic stage 15, immunohistochemistry) PMID:20507356
- Ptx1: (embryonic stage 15, RNA in situ); (embryonic stage 13, RNA in situ); 2 more
- YME1L: (embryonic stage 14, RNA in situ); (embryonic stage 13, RNA in situ); 2 more
- CG14253: (wandering third instar larval stage, in situ reporter); (embryonic stage 15, RNA in situ); 3 more
- lectin-37Db (lectin-37Db): (larval stage, RT-PCR) PMID:16475980
- CG18787 (uncharacterized protein): (embryonic stage 16, RNA in situ); (embryonic stage 14, RNA in situ); 2 more
- CG13390: (embryonic stage 13, RNA in situ); (embryonic stage 14, RNA in situ); 2 more
- Wee1: (embryonic stage 14, RNA in situ) PMID:8573790
- uzip (unzipped): (embryonic stage 14, RNA in situ) PMID:19863267
- Galk: (embryonic stage 13, RNA in situ); (embryonic stage 15, RNA in situ); 2 more
- LysC: (larval stage, transcript expression) PMID:8159165
- Sod2: (embryonic stage 13, RNA in situ); (embryonic stage 14, RNA in situ); 2 more
- CG11123: (embryonic stage 13, RNA in situ); (embryonic stage 15, RNA in situ); 2 more
- DopEcR: (embryonic stage 14, RNA in situ); (embryonic stage 15, RNA in situ); 2 more
- Nsf2: (embryonic stage, RNA in situ) PMID:7624376
- Aldh: (embryonic stage 16, RNA in situ); (embryonic stage 13, RNA in situ); 2 more
- RPA2: (embryonic stage 15, RNA in situ); (embryonic stage 13, RNA in situ); 2 more
- CG6659: (embryonic stage 13, RNA in situ); (embryonic stage 14, RNA in situ); 2 more
- Lime: (embryonic stage 13, RNA in situ); (embryonic stage 14, RNA in situ); 2 more
- Cyp6d4: (third instar larval stage, RNA in situ) PMID:19289821
- schlank: (embryonic stage 15, RNA in situ); (embryonic stage 14, RNA in situ); 2 more
- CG8665: (embryonic stage 16, RNA in situ); (embryonic stage 14, RNA in situ); 2 more
- Pka-C1: (embryonic stage, in situ reporter); (wandering third instar larval stage, in situ reporter)
- vvl: (larval stage, immunohistochemistry) PMID:20457811
- CG42748: (embryonic stage 16, RNA in situ); (embryonic stage 13, RNA in situ); 2 more
- Tfb5: (embryonic stage 13, RNA in situ); (embryonic stage 15, RNA in situ); 2 more
- Inx7: (embryonic stage 15, RNA in situ); (embryonic stage 15, RNA in situ) PMID:10352230; 5 more
- l(2)07129: (embryonic stage, in situ reporter)
- Debcl: (embryonic stage 16, northern) PMID:10684252; (third instar larval stage, RT-PCR) PMID:10639136; 2 more
- CG17385: (embryonic stage 13, RNA in situ); (embryonic stage 15, RNA in situ); 2 more
- Rop: (embryonic stage 13, RNA in situ); (embryonic stage 16, RNA in situ); 2 more
- CG14879: (embryonic stage 16, RNA in situ); (embryonic stage 15, RNA in situ); 2 more
- mex1: (embryonic stage 13, RNA in situ); (embryonic stage 15, RNA in situ); 10 more
- CG1663: (embryonic stage 14, RNA in situ); (embryonic stage 16, RNA in situ); 2 more
- E(spl)m6-BFM: (embryonic stage 14, northern) PMID:16453817; (embryonic stage 15, northern) PMID:16453817; 1 more
- Nup107: (embryonic stage 16, RNA in situ); (embryonic stage 15, RNA in situ); 2 more
- CG34376: (embryonic stage 15, RNA in situ); (embryonic stage 14, RNA in situ); 2 more
- REG: (embryonic stage 14, RNA in situ); (embryonic stage 16, RNA in situ); 2 more
- CG9084: (embryonic stage 15, RNA in situ); (embryonic stage 16, RNA in situ); 2 more
- mRpS10: (embryonic stage 13, RNA in situ); (embryonic stage 14, RNA in situ); 2 more
- sgl: (embryonic stage 13, RNA in situ); (embryonic stage 13, RNA in situ) PMID:9272947; 3 more
- P5CS: (embryonic stage 15, RNA in situ); (embryonic stage 14, RNA in situ); 2 more
- Jheh1: (embryonic stage 13, RNA in situ); (embryonic stage 16, RNA in situ); 2 more
- bwa: (embryonic stage 14, RNA in situ); (embryonic stage 15, RNA in situ); 2 more
- CG3107: (embryonic stage 16, RNA in situ); (embryonic stage 13, RNA in situ); 2 more
- PAPLA1: (embryonic stage 15, RNA in situ); (embryonic stage 14, RNA in situ); 2 more
- mts: (embryonic stage 14, RNA in situ); (embryonic stage 16, RNA in situ); 2 more
- l(2)02321: (wandering third instar larval stage, in situ reporter)
- Cdc50 (Cell division cycle 50): (embryonic stage 13, RNA in situ); (embryonic stage 16, RNA in situ); 2 more
- CSN6: (embryonic stage 14, RNA in situ); (embryonic stage 15, RNA in situ); 2 more
- Galphai: (embryonic stage 15, RNA in situ); (embryonic stage 14, RNA in situ); 2 more
- CG5958: (embryonic stage 15, RNA in situ); (embryonic stage 14, RNA in situ); 2 more
- vib: (wandering third instar larval stage, in situ reporter)
- Cyp4d1: (third instar larval stage, RNA in situ) PMID:19289821; (embryonic stage 14, RNA in situ) PMID:19289821; 3 more
- stg: (embryonic stage 15, RNA in situ); (embryonic stage 14, RNA in situ); 2 more
- Idh3b (Isocitrate dehydrogenase 3b): (embryonic stage 14, RNA in situ); (embryonic stage 15, RNA in situ); 2 more
- Sac1: (embryonic stage 14, RNA in situ); (embryonic stage 13, RNA in situ); 2 more
- Elp4: (embryonic stage 13, RNA in situ); (embryonic stage 16, RNA in situ); 2 more
- csul: (embryonic stage 13, RNA in situ); (embryonic stage 16, RNA in situ); 2 more
- CG3436: (embryonic stage 15, RNA in situ); (embryonic stage 14, RNA in situ); 2 more
- Mtl: (embryonic stage 15, RNA in situ); (embryonic stage 16, RNA in situ); 2 more
- clu: (embryonic stage 13, RNA in situ); (embryonic stage 16, RNA in situ); 2 more
- IscU: (embryonic stage 15, RNA in situ); (embryonic stage 16, RNA in situ); 2 more
- Sec10: (embryonic stage 14, RNA in situ) PMID:12453153; (embryonic stage 12, RNA in situ) PMID:12453153; 8 more
- CG11980: (embryonic stage 13, RNA in situ); (embryonic stage 14, RNA in situ); 2 more
- CG31886: (embryonic stage 13, RNA in situ); (embryonic stage 14, RNA in situ); 2 more
- Wnt4: (embryonic stage 13, RNA in situ); (embryonic stage 15, RNA in situ); 2 more
- CG17841: (embryonic stage 15, RNA in situ); (embryonic stage 16, RNA in situ); 2 more
- ldbr: (embryonic stage 13, RNA in situ); (embryonic stage 16, RNA in situ); 2 more
- koi: (embryonic stage 13, RNA in situ); (embryonic stage 14, RNA in situ); 2 more
- Ubc7: (embryonic stage 16, RNA in situ); (embryonic stage 14, RNA in situ); 2 more
- PQBP1: (embryonic stage 13, RNA in situ); (embryonic stage 14, RNA in situ); 2 more
- Clic: (embryonic stage 14, RNA in situ); (embryonic stage 13, RNA in situ); 2 more
- POLDIP2: (embryonic stage 14, RNA in situ); (embryonic stage 16, RNA in situ); 2 more
- MtnE: (larval stage, in situ reporter) PMID:21870250
- UQCR-6.4: (embryonic stage 16, RNA in situ); (embryonic stage 15, RNA in situ); 2 more
- eIF2D: (embryonic stage 15, RNA in situ); (embryonic stage 16, RNA in situ); 2 more
- CG11241: (embryonic stage 15, RNA in situ); (embryonic stage 14, RNA in situ); 2 more
- ND-42: (embryonic stage 13, RNA in situ); (embryonic stage 15, RNA in situ); 2 more
- peng: (embryonic stage 15, RNA in situ); (embryonic stage 16, RNA in situ); 2 more
- RnrL: (embryonic stage 13, RNA in situ); (embryonic stage 15, RNA in situ); 2 more
